Organism: Caenorhabditis elegans
Source: WormEnrichr library GO Molecular Function AutoRIF Predicted zscore
Set type: genes predicted for the term from their co-expression with genes already linked to it

Genes (200):
abts-3, acy-1, aex-3, apa-2, arrd-6, atgp-1, B0198.3, bam-2, bug-1, C02B10.3, C03H5.6, C29H12.6, cah-6, ccb-1, cdh-1, cdka-1, cest-19, cfi-1, cha-1, che-3, ckk-1, ckr-2, clip-1, cmk-1, cpna-5,
ctbp-1, daf-19, daf-5, ddr-1, ddr-2, dep-1, dgk-1, dgk-3, dgk-5, DH11.5, dip-2, dmsr-8, dop-5, dop-6, dyn-1, eat-4, egl-10, egl-19, egl-2, egl-30, egl-8, F10E7.9, F26F12.3, F28E10.1, F32B5.7,
F33G12.6, F54C8.6, F54E4.3, F57A8.1, fln-2, fmil-1, frm-3, gar-2, gar-3, gbb-1, gfrl-1, glb-25, glc-3, gogo-1, gpa-7, gpb-1, gpcp-1, grk-1, grk-2, H01G02.3, H10E21.5, hda-4, hif-1, hlb-1, hlh-30,
ida-1, ilcr-1, inx-1, jac-1, jip-1, jmjd-3.1, jnk-1, jph-1, K05F1.6, K09F5.6, kcnl-2, kvs-3, lad-2, ldb-1, let-526, lev-10, lgc-39, lin-14, lin-17, lin-59, M02E1.1, M03C11.1, madd-2, magi-1, mapk-15,
marc-5, max-1, mfsd-6, mgl-3, mig-10, mig-39, miz-1, mpz-1, nca-2, ncx-4, nep-11, nep-21, nep-26, nhl-3, nhr-1, nhr-40, nlg-1, nlr-1, nrsn-1, nrx-1, olrn-1, pac-1, par-1, pde-3, pdfr-1,
pitp-1, pkc-1, plc-1, plx-2, prhg-1, ptl-1, ptp-1, ptp-3, qui-1, rab-3, rbf-1, rgs-6, rhgf-1, rig-1, rig-3, rimb-1, rpm-1, sad-1, seb-3, shn-1, sipa-1, slo-1, sma-9, snt-3, spc-1,
spv-1, sul-2, sup-37, syd-1, syg-1, syg-2, T13H5.1, T28D6.4, tax-6, tba-5, tom-1, tpa-1, trk-1, trp-2, twk-2, unc-1, unc-10, unc-103, unc-13, unc-16, unc-18, unc-2, unc-33, unc-36, unc-41,
unc-43, unc-44, unc-53, unc-7, unc-70, unc-73, unc-79, unc-80, unc-9, vab-3, W03G11.4, W05H12.1, W06H8.6, Y39G10AR.11, Y43F8C.3, Y47A7.2, Y54G2A.26, Y64G10A.7, Y97E10AR.1, zag-1, zfh-2, zfp-1, ZK265.7, ZK287.1, zoo-1

Gene list: amino acid binding (GO:0016597)
